STING-associated vasculopathy with onset in infancy
Mus musculus, Alliance of Genome Resources disease annotations

An autoimmune disease of the cardiovascular system characterized by onset in infancy of autoinflammatory vasculopathy causing severe skin lesions, particularly affecting the face, ears, nose, and digits, and resulting in ulceration, eschar formation, necrosis, and, in some cases, amputation that has material basis in heterozygous gain of function mutation in the TMEM173 gene on chromosome 5q31.

Identifier: DOID:0111457
Synonyms: SAVI; STING-associated vasculopathy, infantile-onset
Parent terms: is a autosomal dominant disease; is a autoimmune disease of cardiovascular system; is a vascular disease; is a Hereditary Autoinflammatory Diseases
Evidence codes: IEA electronic annotation; TAS traceable author statement

Associated genes (1):
- Sting1 (stimulator of interferon response cGAMP interactor 1): implicated, TAS (Sting1<em1Kaf>) PMID:30944222; TAS (Sting1<em1Jmin>) PMID:28951494; TAS (Sting1<em2Kaf>) PMID:30944222 | implicated via orthology, IEA based on STING1 (Hsa)
